Degradation of beta-catenin by the destruction complex
Homo sapiens, Harmonizome dataset Reactome Pathways 2024

Link: https://reactome.org/PathwayBrowser/#/R-HSA-195253
Set type: pathway
Association: protein-pathway associations from curated pathways
Measurement: association by literature curation

Genes (72):
AXIN2, TLE3, PSMB7, PSMA1, PSMB2, CTBP1, PPP2R5A, SKP1, PSMB5, FRAT2, PPP2R5E, PSMA5, MYC, PSMA2, CUL1, CTNNB1, SEM1, PSMC4, BTRC, TLE1, RPS27A, UBC, PSMA4, PPP2R1A, PPP2CB,
TLE4, CTBP2, PSMB3, TLE2, PSMD2, ADRM1, PSMC5, RBX1, PSMB6, PSMD7, PSMA3, PSMD12, TLE5, PSMB1, PSMD11, FRAT1, TCF7, PPP2R5C, PSMC3, PSMA6, CSNK1A1, PPP2R5D, PSMC1, PSMC6, PSMD6,
PPP2R1B, PSMD1, GSK3B, PPP2R5B, AXIN1, ZRANB1, LEF1, PSMC2, PSMD13, AMER1, PSMD14, PSMA7, UBA52, PSMD3, UBB, TCF7L2, TCF7L1, HDAC1, APC, PPP2CA, PSMB4, PSMD8
